Human alphaherpesvirus 1 envelope glycoprotein B (gene: UL27)
Homo sapiens, Enrichr library Virus-Host PPI P-HIPSTer 2020

Set type: human proteins that interact, or are predicted to interact, with a virus or viral protein
Resource: http://phipster.org/

Genes (15):
BRCA1, CTNNB1, GRB2, PILRA, SFN, SHC1, SRC, STAT1, STAT3, YWHAB, YWHAE, YWHAG, YWHAH, YWHAQ, YWHAZ
